GOBP_VIRAL_RNA_GENOME_REPLICATION
Mus musculus, MSigDB 2026.2.Mm, GO biological process

viral RNA genome replication

Exact source: GO:0039694

Members (22):
- Aicda (activation-induced cytidine deaminase)
- Apobec3 (apolipoprotein B mRNA editing enzyme, catalytic polypeptide 3)
- Atg16l1 (autophagy related 16 like 1)
- Atg16l2 (autophagy related 16 like 2)
- Atg5 (autophagy related 5)
- Atg7 (autophagy related 7)
- Ddx56 (DEAD box helicase 56)
- Fbxl2 (F-box and leucine-rich repeat protein 2)
- Fmr1 (fragile X messenger ribonucleoprotein 1)
- Hmga2 (high mobility group AT-hook 2)
- Inpp5k (inositol polyphosphate 5-phosphatase K)
- Pcbp1 (poly(rC) binding protein 1)
- Pcbp2 (poly(rC) binding protein 2)
- Phb1 (prohibitin 1)
- Setdb1 (SET domain, bifurcated 1)
- Smarcb1 (SWI/SNF related BAF chromatin remodeling complex subunit B1)
- Tmem41b (transmembrane protein 41B)
- Top2a (topoisomerase (DNA) II alpha)
- Top2b (topoisomerase (DNA) II beta)
- Trim28 (tripartite motif-containing 28)
- Vapb (vesicle-associated membrane protein, associated protein B and C)
- Zfp809 (zinc finger protein 809)
